Organism: Homo sapiens
Source: Enrichr library Enrichr Users Contributed Lists 2020
Set type: gene lists contributed by users
Resource: https://maayanlab.cloud/Enrichr

Genes (43):
ATR, CNOT3, COX20, DDAH1, DPCD, ELP4, ERGIC2, EXOSC10, GINS2, IGKC, INTS9, KIDINS220, LAMA3, LYAR, MAL2, MDC1, MGMT, MRPS5, NFYC, PHAX, PHLDA1, PNO1, POLR2J, POLR2J2, POLR2J3,
PRPF38A, RBM27, RBP4, RSF1, SBNO1, SGTB, TAGLN, TMED3, TOE1, TOLLIP, TRAPPC1, TSPO, TUBGCP3, UBA5, VMA21, VPS33A, XRCC1, ZC3H15

Gene list: DU145-DIGEsamples-WTonly-not CIA-CIC
